Organism: Drosophila melanogaster
Source: FlyBase phenotype annotations (phenotypic class, or the anatomical structure affected)

Genes whose perturbation gives this phenotype (1):
- crb (crumbs): crb<11A22> PMID:22608020

Phenotype: ocellus cornea
Chitinous extracellular laminar secretion that covers the adult ocelli. The lens is laminated with around 45 strata. Underlying it is a monolayer of corneagenous cells.
Identifier: FBbt:00004239
Parent terms: is a cuticular specialization; part of ocellus lens
